# mitotic spindle pole

Organism: Candida albicans SC5314
Source: Gene Ontology annotations
Aspect: cellular component
Evidence codes: IEA electronic annotation

Either of the ends of a mitotic spindle, a spindle that forms as part of mitosis, where spindle microtubules are organized; usually contains a microtubule organizing center and accessory molecules, spindle microtubules and astral microtubules.

Genes annotated directly (1):
- KAR3 (Kar3p): located in, IEA

Identifier: GO:0097431
Parent terms: is a spindle pole; part of mitotic spindle
